Organism: Xenopus tropicalis
Source: Alliance of Genome Resources disease annotations
Evidence codes: IEA electronic annotation

Associated genes (1):
- csf3r (colony stimulating factor 3 receptor): implicated via orthology, IEA based on CSF3R (Hsa)

Disease: severe congenital neutropenia 7
A severe congenital neutropenia characterized by onset of recurrent infections in infancy or early childhood, peripheral neutropenia but normal granulocyte maturation in the bone marrow that has material basis in homozygous or compound heterozygous mutation in the CSF3R gene on chromosome 1p34.3.
Identifier: DOID:0112129
Synonyms: autosomal recessive severe congenital neutropenia 7; autosomal recessive severe congenital neutropenia due to CSF3R deficiency; SCN7
Parent terms: is a severe congenital neutropenia; is a autosomal recessive disease
